Organism: Saccharomyces cerevisiae S288C
Source: Alliance of Genome Resources disease annotations
Evidence codes: IEA electronic annotation

Associated genes (1):
- TIM22 (translocation channel protein TIM22): implicated via orthology, IEA based on TIMM22 (Hsa)

Disease: combined oxidative phosphorylation deficiency 43
A combined oxidative phosphorylation deficiency that has material basis in homozygous or compound heterozygous mutation in the TIMM22 gene on chromosome 17p13.3.
Identifier: DOID:0112116
Synonyms: COXPD43; TIMM22-RELATED DISORDER
Parent terms: is a autosomal recessive disease; is a combined oxidative phosphorylation deficiency
